GO term: positive regulation of mast cell degranulation
Species: Mus musculus
Database: Gene Ontology annotations
Description: Any process that activates or increases the frequency, rate or extent of mast cell degranulation.
Identifier: GO:0043306
Synonyms: positive regulation of mast cell granule exocytosis; up regulation of mast cell degranulation; up-regulation of mast cell degranulation; upregulation of mast cell degranulation
Parent terms: is a positive regulation of leukocyte degranulation; is a regulation of mast cell degranulation
Regulates: positively regulates mast cell degranulation
Child terms with annotated genes: positive regulation of histamine secretion by mast cell (4)
Aspect: biological process
Evidence codes: IDA direct assay; IEA electronic annotation; IGI genetic interaction; IMP mutant phenotype; ISO sequence orthology

Genes annotated directly (14):
- Gata1 (GATA binding protein 1): involved in, ISO; IEA
- Fcer1a (Fc receptor, IgE, high affinity I, alpha polypeptide): acts upstream of or within, IDA (positively regulates mast cell degranulation) PMID:9000133
- Syk (spleen tyrosine kinase): acts upstream of or within, IMP (positively regulates mast cell degranulation) PMID:9000133 | involved in, ISO; IEA
- Sphk2 (sphingosine kinase 2): involved in, IMP PMID:17346996
- Ighe (Immunoglobulin heavy constant epsilon): acts upstream of or within, IDA (positively regulates mast cell degranulation) PMID:12817016; IDA (positively regulates mast cell degranulation) PMID:14764707; IDA (positively regulates mast cell degranulation) PMID:9000133 | involved in, ISO; IEA
- Il4ra (interleukin 4 receptor, alpha): acts upstream of or within, IMP PMID:15944273
- Fgr (FGR proto-oncogene, Src family tyrosine kinase): involved in, IDA PMID:21746961
- Il4 (interleukin 4): acts upstream of or within, IGI with Il13 PMID:15944273; IMP PMID:15944273
- Gab2 (growth factor receptor bound protein 2-associated protein 2): involved in, IMP PMID:11449275
- Adora2b (adenosine A2b receptor): acts upstream of or within, IMP (positively regulates mast cell degranulation) PMID:11454903
- Adora3 (adenosine A3 receptor): acts upstream of or within, IDA (positively regulates mast cell degranulation) PMID:12817016; IMP (positively regulates mast cell degranulation) PMID:12817016 | involved in, ISO
- Il13 (interleukin 13): acts upstream of or within, IGI with Il4 PMID:15944273; IMP PMID:15944273
- Gata2 (GATA binding protein 2): involved in, ISO; IEA
- Fcer1g (Fc receptor, IgE, high affinity I, gamma polypeptide): acts upstream of or within, IDA (positively regulates mast cell degranulation) PMID:14764707; IMP (positively regulates mast cell degranulation) PMID:14764707

Genes annotated directly: involved in, ISO (7):
Crhr1 Ighm Ms4a2 Pld2 Stxbp1 Stxbp2 Tac1

Further genes annotated to more specific terms (4):
Vamp8, Vamp7, Snx4, Pla2g3
